wide cranial sutures
Mus musculus, Mouse Genome Informatics, Mammalian Phenotype annotations of single-gene genotypes

an abnormally increased width of one or more cranial sutures for age-related norms, generally resulting from delayed suture closure

Identifier: MP:0030029
Synonyms: broad cranial sutures; large cranial sutures; open cranial sutures; persistent open cranial sutures; wide spaced cranial sutures; widened cranial sutures
Parent terms: is a abnormal cranial suture morphology
Child terms with annotated genes: wide coronal suture (3); wide sagittal suture (4); wide lambdoid suture (2); wide metopic suture (5)

Genes whose perturbation gives this phenotype (18):
- Alkbh1 (alkB homolog 1, histone H2A dioxygenase): Alkbh1<tm1Klng>/Alkbh1<tm1Klng> PMID:21072209
- Ano6 (anoctamin 6): Ano6<tm1Avor>/Ano6<tm1Avor> PMID:22936354; Ano6<Gt(RRF355)Byg>/Ano6<Gt(RRF355)Byg> PMID:22936354
- Arl6 (ADP-ribosylation factor-like 6): Arl6<tm2Vcs>/Arl6<tm2Vcs> PMID:22139371
- Csgalnact1 (chondroitin sulfate N-acetylgalactosaminyltransferase 1): Csgalnact1<tm1.1Migar>/Csgalnact1<tm1.1Migar> PMID:30459452
- Ctsk (cathepsin K): Ctsk<tm1Ypl>/Ctsk<tm1Ypl> PMID:17210673
- Dlx5 (distal-less homeobox 5): Dlx5<tm1Levi>/Dlx5<tm1Levi> PMID:10433909
- Fgfr2 (fibroblast growth factor receptor 2): Fgfr2<m1Sgg>/Fgfr2<m1Sgg> PMID:20503384; Fgfr2<m1Sgg>/Fgfr2<+> PMID:20503384
- Hspg2 (perlecan (heparan sulfate proteoglycan 2)): Hspg2<tm1Nid>/Hspg2<tm1Nid> PMID:10545953
- Hydin (HYDIN, axonemal central pair apparatus protein): Hydin<hy3>/Hydin<hy3> PMID:4784576
- Lmna (lamin A): Lmna<tm1Lgf>/Lmna<tm1Lgf> PMID:16862216
- Prkra (protein kinase, interferon inducible double stranded RNA dependent activator): Prkra<tm1Gcs>/Prkra<tm1Gcs> PMID:22194846
- Rps6ka3 (ribosomal protein S6 kinase A3): Rps6ka3<tm1.1Kry>/Rps6ka3<tm1.1Kry> PMID:15109498; Rps6ka3<tm1.1Kry>/Rps6ka3<+> PMID:15109498; Rps6ka3<tm1.1Kry>/Y PMID:15109498
- Runx2 (runt related transcription factor 2): Runx2<tm1Mjo>/Runx2<+> PMID:9182764; Runx2<tm1Jals>/Runx2<tm1Jals> PMID:19028669
- Sox11 (SRY (sex determining region Y)-box 11): Sox11<tm1.2Vlf>/Sox11<tm1.2Vlf> PMID:20596238
- Suco (SUN domain containing ossification factor): Suco<Gt(KST050)Byg>/Suco<Gt(KST050)Byg> PMID:20440000
- Tbx1 (T-box 1): Tbx1<tm1.1Dsr>/Tbx1<tm1.1Dsr> PMID:25209980
- Thra (thyroid hormone receptor alpha): Thra<tm1Syc>/Thra<+> PMID:16051666
- Tmco1 (transmembrane and coiled-coil domains 1): Tmco1<em1Smoc>/Tmco1<em1Smoc> PMID:27212239

Further genes annotated to more specific terms (8):
Bmper Bnc2 Dbf Ednra Gli3 Gsk3a Ibsp Itgb1bp1
